# PE/CA-PJ15

Organism: Homo sapiens
Source: Enrichr library DepMap WG CRISPR Screens Sanger CellLines 2019
Set type: genes whose CRISPR knockout reduces the fitness of a cancer cell line
Resource: https://depmap.org/

Genes (587):
AARS2, ABCD1, ACACA, ACIN1, ACOX1, ACTB, ACTR1A, ACTR3, ADAR, ADAT3, ADH5, ADHFE1, AGAP6, AIFM1, AIRIM, AJM1, AK2, ALG10, ALG10B, ALG13, ALG5, ALG8, AMBRA1, AMD1, AMY1B,
ANKRD36, ANKRD49, ANLN, ANP32B, AP1S2, APIP, ARFRP1, ARHGAP11A, ARHGEF7, ARID2, ARID4B, ARL4A, ARPC2, ART3, ASCC3, ASH2L, ATAD5, ATP5F1B, ATP5F1C, ATP5MGL, ATP5PB, ATP5PD, ATP5PF, ATP5PO, ATP6V0E1,
BCAP31, BCS1L, BIRC6, BMPR1A, BORA, BPTF, BRAP, BRD7, BTF3, BUD13, C19orf53, C6orf89, C9orf78, CADM4, CAND1, CAP1, CASTOR3P, CBLL1, CCAR1, CCDC12, CCDC144A, CCDC144NL, CCDC51, CCNB1, CCNC,
CCNL1, CCNYL1, CCZ1B, CDCA5, CDIPT, CDK2, CDK6, CELSR2, CENPP, CEP350, CEP85, CFAP20, CFL1, CHD4, CHMP5, CHORDC1, CIRSR, CKS2, CLPB, CMC1, CMTR1, CNOT1, CNOT11, CNOT9, COG3,
COPS3, COQ4, COX6B1, CPSF4, CRLS1, CSTF1, CSTF2, CTAGE9, CTU1, CTU2, CUL2, CWF19L1, CWF19L2, CXCL2, CYB5B, CYB5R4, CYFIP1, DAP, DCPS, DCTN1, DDA1, DDX1, DDX42, DDX55, DENND10,
DHPS, DHX33, DICER1, DIS3, DLST, DNAAF10, DNAJA1, DNAJB6, DNAJC11, DNLZ, DNM1L, DNMT1, DOHH, DPAGT1, DPY30, DROSHA, DYNLL1, EAPP, EDF1, EEF2KMT, EFR3A, EHMT2, EIF1AY, EIF2B1, EIF3L,
EIF4B, EIF4G1, ELOF1, ELP5, ELP6, ERBB3, ERI1, EXOC4, EXT2, EXTL3, F8A3, FAF2, FAHD2B, FAM133B, FAM168A, FAM25A, FAR2, FARS2, FBXO42, FDX1, FDXR, FECH, FEN1, FGFR1OP2, FIS1,
FLII, FNTB, FRG1, FRG2B, FTSJ3, FUBP1, FXN, GAPDH, GATB, GEMIN2, GFER, GFPT1, GMNN, GNB1L, GOLGA6B, GPATCH1, GPR61, GSK3B, GTF2H2, GTF2H3, GTF2H5, GTF3C3, GTF3C4, GTF3C5, GYPE,
H2AC12, H2AC7, H2BC12, H3C1, H3C2, HAPLN2, HEPN1, HEXIM1, HGS, HIGD2A, HIKESHI, HNRNPF, HNRNPM, HSBP1, HSCB, HSF1, HSP90B1, HSPA13, HSPD1, HUWE1, IDH3A, IDI1, IGLON5, IMMT, IMPDH2,
ING3, INTS10, INTS12, INTS14, INTS15, INTS5, IPO7, IPO9, ISCA1, KAT5, KATNB1, KCTD6, KCTD9, KDM2A, KIAA2013, KLHL11, KNTC1, KRT81, KRT86, KRTAP10-4, KRTAP19-6, KRTAP9-2, KRTAP9-6, LAGE3, LAMTOR1,
LAMTOR2, LAMTOR4, LARS2, LCE5A, LCMT1, LEMD2, LGSN, LIAS, LSM10, LUC7L2, MAFG, MARS2, MBTPS1, MBTPS2, MCPH1, MCTS1, MED12, MED26, MED29, MESD, METAP1, MICOS10, MIS18A, MLST8, MLX,
MMS19, MOB4, MOCS3, MPRIP, MRE11, MRGBP, MRPL10, MRPL16, MRPL17, MRPL20, MRPL24, MRPL28, MRPL35, MRPL37, MRPL4, MRPL42, MRPL43, MRPL44, MRPL45, MRPL47, MRPL48, MRPL49, MRPL50, MRPL51, MRPL55,
MRPL57, MRPL9, MRPS34, MRPS5, MSTO1, MT1B, MTFMT, MTIF2, MTO1, MTPAP, MVD, MYH9, NAA25, NACA, NAE1, NASP, NBAS, NCKAP1, NDUFA13, NDUFA8, NDUFAB1, NDUFAF1, NDUFB1, NDUFB10, NDUFB6,
NDUFB7, NELFA, NELFE, NFE2L3, NFRKB, NFYB, NIPBL, NKAPD1, NMT1, NOC3L, NOL11, NOP2, NOP9, NOTCH2NLA, NPHS2, NRBF2, NSMCE2, NSMCE3, NUMA1, NUP35, NUTM2F, NXT1, OIP5, OLA1, ORC3,
OSBP, OXA1L, PAF1, PAPOLA, PAXBP1, PDCD5, PDCL, PDCL3, PDE4DIP, PDE6H, PDSS1, PELO, PEX13, PFDN1, PFN1, PGK1, PGS1, PHGR1, PIGH, PIK3C3, PIK3CA, PIK3R4, PKN2, PLA2G10, PLG,
PMVK, PNISR, PNKP, POLR1D, POLR1E, POLR1G, POLR2M, POTEE, POTEG, PPAN-P2RY11, PPIE, PPIL1, PPP1CA, PPP1R15B, PPP2R2A, PPP2R3C, PPP4R2, PPP4R3A, PPP6C, PRAMEF22, PRB4, PRDM10, PRDX2, PRKRIP1, PRP4K,
PSMC5, PSMD8, PSMG1, PTBP1, PTCD3, PTPA, PYURF, RAB1A, RAB35, RAB6A, RAB7A, RAD52, RALBP1, RANBP3, RB1CC1, RBM4B, RBMS1, RCN2, RFPL2, RFPL4A, RGP1, RGPD2, RIC1, RICTOR, RILP,
RNF103-CHMP3, RNF168, RNF4, RNF40, RPL26L1, RPN1, RPS19BP1, RRAGA, RRAGC, RTCB, RTEL1, RTRAF, SARNP, SARS2, SART1, SCAF1, SCAP, SEC63, SFSWAP, SHLD2, SHQ1, SINHCAF, SKP2, SLC25A26, SLC25A38,
SLC25A5, SLC35A1, SLC4A7, SLTM, SMG7, SMIM3, SNAP23, SNRNP48, SNRPA, SNRPC, SOD2, SPATS1, SPNS1, SPRR1B, SRP14, SRP72, SRPRB, SSBP1, STAG2, STAMBP, STARD7, STIL, STN1, STX4, SUGT1,
SUPT4H1, SVBP, SYT15, TAF13, TAF1D, TAF2, TAF8, TAFAZZIN, TAMM41, TARS2, TBC1D10C, TBCE, TCERG1, TEAD1, TECR, TELO2, TFDP1, TFG, THG1L, TIMCC, TIMM17A, TIMM22, TIMM29, TIMM50, TIPARP,
TIPRL, TKT, TLK2, TMEM126B, TMEM230, TMEM242, TMEM258, TNPO1, TOE1, TOMM20, TOMM70, TPRKB, TRAIP, TRAPPC13, TRIM49, TRIP13, TRMT10A, TRMT10C, TRMT6, TRPM7, TTC4, TUBA3D, TUBB4B, TUFM, TVP23C-CDRT4,
TXNRD1, TYMS, UBA3, UBA5, UBA6, UBAP2L, UBE2H, UBE2N, UBE3D, UBQLN4, UFC1, UFM1, UGT1A7, UPK3BL1, UQCR10, UQCR11, UQCRB, UQCRC1, UQCRC2, URM1, UROD, USP17L10, USP8, VCX2, VDAC3,
VHL, VMA12, VMA22, VNN2, VPS13D, VPS26A, VPS29, VPS35, VPS37A, VPS52, VRK1, WAC, WDR24, WDR46, WDR55, WDR7, WDR74, WDR83, WWTR1, YARS2, YEATS4, YY1, ZBTB2, ZC3H13, ZC3H18,
ZMAT2, ZMAT5, ZNF705D, ZNF705G, ZNF729, ZNF730, ZNF90, ZNRD2, ZRANB2, ZRSR2, ZW10, ZWILCH
